Gene list: RIG-I signaling pathway
Species: Homo sapiens
Database: Harmonizome dataset GO Biological Process Annotations 2025
Description: Any series of molecular signals generated as a consequence of the cytoplasmic pattern recognition receptor (PRR) RIG-1 (also known as DDX58) binding to viral RNA. RIG-I detects RNA synthesized during active viral replication and triggers a signaling pathway to protect the host against viral infection, for example by inducing the expression of antiviral cytokines. (Gene Ontology, GO_0039529)
Link: http://amigo.geneontology.org/amigo/term/GO:0039529
Set type: biological process
Association: gene-biological process associations from curated gene annotations
Measurement: association by literature curation

Genes (7):
- CLPB (ClpB family mitochondrial disaggregase)
- OAS3 (2'-5'-oligoadenylate synthetase 3)
- PHB1 (prohibitin 1)
- PHB2 (prohibitin 2)
- RIGI (RNA sensor RIG-I)
- RNF135 (ring finger protein 135)
- TRIM25 (tripartite motif containing 25)
